Disease: spinocerebellar ataxia 2
Species: Xenopus tropicalis
Database: Alliance of Genome Resources disease annotations
Description: An autosomal dominant cerebellar ataxia that is characterized by ataxia, bulbar palsy, peripheral neuropathy chorea and muscle atrophy, has material basis in mutation in the ATXN2 gene.
Identifier: DOID:0050955
Synonyms: olivopontocerebellar atrophy 2; olivopontocerebellar atrophy, Holguin type; olivopontocerebellar atrophy II; OPCA2; SCA2; spinocerebellar ataxia, Cuban type
Parent terms: is a autosomal dominant cerebellar ataxia; is a olivopontocerebellar atrophy
Evidence codes: IEA electronic annotation

Associated genes (2):
- atxn2 (ataxin 2): implicated via orthology, IEA based on ATXN2 (Hsa), Atx2 (Dme), Atxn2 (Mmu)
- atxn2l (ataxin 2-like): implicated via orthology, IEA based on Atx2 (Dme)
